Organism: Homo sapiens
Source: Enrichr library Rummagene transcription factors
Set type: gene sets mined from supplementary tables of open-access papers
Resource: https://rummagene.com/

Genes (95):
AHDC1 ANKRD52 ARAP2 ARHGEF9 ARID2 ARIH2 ATG2B ATM ATP6V0A2 ATP8A1 BAG5 BIRC6 BRWD1 CARD11 CBLB CC2D1B CCDC88C CCNT1 CLASP1 CNNM3 CPLANE1 CRACR2A DCAF5 DDHD1 DENND4C
DMWD DNAH1 EDRF1 FAM169A FMNL3 FRYL GLCCI1 GOLGA4 GPATCH8 GXYLT1 HLCS HUWE1 IKZF2 KAT6B KCTD9 KLHL11 KRR1 LATS1 LNPEP MACF1 MAPKBP1 MDC1 MLLT6 NAPB NFATC2
NFATC3 NLRC3 OSBPL3 OTUD7B PCNT PLCXD2 PLEKHA1 POM121 POM121B POM121C PPP2R5E PTPRA RAVER2 RNF6 SBF1 SENP1 SLC38A1 SLC41A1 SLFN12 SLFN12L SNRNP200 STARD9 STIM1 TATDN2 TFDP2
TGFBR3 TNRC6C TRAPPC10 TRIM52 UBR1 USP47 VPS13A VPS13D WDR7 ZBTB1 ZBTB39 ZBTB44 ZFAND4 ZHX1 ZNF142 ZNF236 ZNF800 ZNF831 ZNF853 ZNF880

Gene list: PMC4580625-pone.0138726.s006.xlsx-Immune Molecular modules-NFATC3 Mod NFATC3
Study: PMC4580625
